# HAND2 (heart and neural crest derivatives expressed 2)

Organism: Homo sapiens
Source: ChEA3 tissue library, fibroblast
Content: genes co-expressed with the factor in samples of this tissue

Co-expressed genes (300):
SLC4A10, GRIA2, DLX2, NCAM2, ADGRB3, TSHZ2, GPRIN3, SNAP25, OLFM3, DCLK1, SNAP91, RARB, BRINP1, KBTBD11, TTBK1, DLX1, CNTN1, KIF5C, NBL1, MAP3K10, LNX1, R3HDM2P1, CYFIP2, DUSP26, GPC5,
GRM5, KIDINS220, SPTBN1, BRINP2, NSG2, TRIM9, THSD7A, SCRT1, ATRNL1, CHST11, ADGRB2, CRY2, ZBTB4, SBF2, NRXN2, PCSK1N, MEI4, DUSP8, CPNE4, PTH, NRN1, TMOD2, CSRNP3, FOXK1, FKBP8,
SCARA5, PIK3R1, LRP3, BMERB1, ADAMTSL1, INSYN1, RCAN2, APBB1, SLC23A2, NCOA1, SCAMP5, PSD, MYT1L, ZNF385D, ANK2, SLC22A17, THRA, DLG2, PITPNM1, FAT3, PODXL2, VSTM2L, RRAGD, HERC1, DTX3,
OR7K1P, C11orf87, REV3L, LRP1B, STMN4, EGF, NBEA, CLCN4, IRF2BP1, SBF1, NCAM1, CAMK4, PEG10, MTCL3, MYH15, CALM3, EXOC4, SUSD4, BRSK1, SYP, CPE, HS6ST3, ASTN1, BRINP3, RIMBP2,
POU2AF3, ITM2A, PDZRN3, TUB, ROBO1, NRSN1, COL25A1, DDR2, HIVEP2, CPLX1, IRX1, PPFIA2, TWIST1, ABCD2, LMTK3, PNOC, DOCK3, RIMS1, SYNE1, RUFY3, XPR1, KIAA0513, PSD3, UBC, KRTAP5-2,
ATP6V0E2, CDK5R2, DDX24, HOXA9, AC012078.2, LAMA4, FOXO6, BLTP1, SYT1, CLASP2, APC, TRIL, BCL2L1, IGF1, FAM171A2, CSN1S1, FZD1, KIFC2, NCDN, TGFBR3, TMEM100, CCSER1, HR, ZFAT, EVL,
SPTAN1, CEP85L, AC009336.19, FAT4, CNTN5, PRSS12, PLEKHH3, ATP9A, KRTAP5-1, SYT11, SRGAP3, SMARCC2, EFNA3, CACNA1I, HOXA10, BIRC6, TAFA5, HLF, ZNF609, KIF1A, TXLNB, PDE4DIP, SLC7A14, RELL2, DNM3,
MTSS2, MAP2, SEPTIN5, NAP1L2, AMBN, CCNL2P1, CDKN1C, CDR1, RAB3A, NME8, NR1D1, ATP2B3, OXCT1, DOK6, DHRS3, SIAH3, KCNJ9, DYNC1I1, PKN1, ENHO, CDON, LMO1, LSAMP, RORA, FAM168A,
LNPEP, VPS13D, STXBP6, HEPH, KIF1B, RXFP3, GAP43, EVI5L, XG, ASCL5, ATP6V1G2, PPP1R37, FBXL21P, NDNF, RAD23B, PPP1R9B, SPTBN4, CDH20, HDAC5, IRX5, ITPR1, ZSWIM8, ATF4, MPDZ, GDF11,
ATP6V0A1, SMARCA2, ZBTB47, GASK1B, ZC3H6, MYCBP2, ABHD8, SESN3, NSMF, LRFN2, ATP8A1, PLXNA4, CBX6, SPG11, ADGRL1, PKD1, FBXW7, ADD1, HOXD8, TMEM229B, SECISBP2L, FAM53B, LIN7A, CA11, RAPGEF4,
CDS2, ABHD17A, PPARGC1A, ZDHHC11B, RABEP1, PCLO, NRXN1, SLC8A3, UTRN, ANGPTL1, WDFY3, LMTK2, GABRG1, RPP25, IRX2, FBXL5, GTPBP1, FRZB, MGAT4C, TRAK1, GOLGA2P7, PACS2, MATR3, VPS26B, TOM1L2,
SNPH, PPP2R2B, APBA1, NBAS, SCN2A, LRRC4B, EHBP1, HECTD4, SEPTIN3, SCG2, VOPP1, BBC3, SLAIN1, MEF2C, PIP4K2B, MLLT6, EN1, KCNJ4, GPR153, FAM13C, IGFBP2, MAZ, CYP26A1, HOXD4, PPP1R1B
